restless
Homo sapiens, Harmonizome dataset GeneRIF Biological Term Annotations

Set type: biological term
Association: gene-biological term associations from literature-supported statements describing functions of genes
Measurement: association by literature curation

Genes (26):
DRD3, SPATS2L, MAP2K5, PRKN, FTMT, BTBD9, SLC11A2, CLOCK, DRD2, EPAS1, RLS4, C9orf72, SNCA, PTPRD, FMR1, LRRK2, EPO, REST, SLC1A2, MAPT, KCTD18, POMC, HIF1A, MEIS1, SLC6A3,
PCDHA3
